Organism: Homo sapiens
Source: Enrichr library GeDiPNet 2023
Set type: genes associated with a disease
Resource: http://gedipnet.bicnirrh.res.in/

Genes (11):
ARHGAP29, CDH1, CHD7, CTNND1, GLI2, IRF6, MT-ATP6, NECTIN1, PTCH1, TMCO1, YAP1

Gene set: Cleft Palate And Bilateral Cleft Lip
